Transcription factor: HSF1 (heat shock transcription factor 1)
Organism: Homo sapiens
Source: TFLink, small- and large-scale evidence (part 2 of 5)

Targets, continued:
CTBS, CTC1, CTCF, CTCFL, CTDNEP1, CTDP1, CTDSP1, CTDSP2, CTDSPL, CTDSPL2, CTF1, CTH, CTHRC1, CTIF, CTNNA1, CTNNAL1, CTNNB1, CTNNBIP1, CTNNBL1, CTNND1, CTNND2, CTNS, CTPS1, CTPS2, CTR9,
CTRB1, CTRB2, CTSA, CTSC, CTSD, CTSE, CTSF, CTSH, CTSO, CTSZ, CTTN, CTTNBP2, CTTNBP2NL, CTU1, CTU2, CTXN1, CTXN2, CTXND1, CUEDC1, CUEDC2, CUL2, CUL3, CUL4A, CUL5, CUL7,
CUL9, CUTA, CUX1, CUX2, CWC15, CWC22, CWC25, CWC27, CWF19L1, CWF19L2, CWH43, CX3CL1, CXADR, CXCL1, CXCL12, CXCL14, CXCL16, CXCL17, CXCL2, CXCL3, CXCL6, CXCL8, CXCR1, CXCR3, CXCR6,
CXorf38, CXorf58, CXXC1, CXXC4, CXXC5, CYB561, CYB561A3, CYB561D1, CYB561D2, CYB5A, CYB5B, CYB5D1, CYB5D2, CYB5R1, CYB5R3, CYB5R4, CYB5R5, CYBA, CYBC1, CYBRD1, CYC1, CYCS, CYFIP1, CYFIP2, CYGB,
CYLD, CYP11A1, CYP19A1, CYP1A1, CYP20A1, CYP24A1, CYP26A1, CYP26B1, CYP26C1, CYP27A1, CYP27C1, CYP2E1, CYP2F1, CYP2J2, CYP2R1, CYP2S1, CYP2U1, CYP2W1, CYP39A1, CYP46A1, CYP4A11, CYP4F11, CYP4F2, CYP4F22, CYP4F3,
CYP4V2, CYP4X1, CYP51A1, CYP7B1, CYREN, CYRIA, CYRIB, CYS1, CYSRT1, CYSTM1, CYTH1, CYTH2, CYTH3, CYTL1, CYYR1, CZIB, D2HGDH, DAAM1, DAAM2, DAB1, DAB2, DAB2IP, DACH1, DACT1, DACT3,
DAD1, DAGLA, DAGLB, DALRD3, DAND5, DAO, DAP, DAP3, DAPK1, DAPK3, DAPL1, DAPP1, DARS1, DARS2, DAXX, DAZAP1, DAZAP2, DAZL, DBF4, DBF4B, DBH, DBI, DBN1, DBNDD1, DBNDD2,
DBNL, DBP, DBR1, DBT, DBX2, DCAF1, DCAF10, DCAF11, DCAF13, DCAF15, DCAF16, DCAF17, DCAF4, DCAF4L2, DCAF5, DCAF6, DCAF7, DCAF8, DCAF8L2, DCAKD, DCBLD2, DCC, DCDC2, DCDC2C, DCHS2,
DCLK1, DCLK2, DCLK3, DCLRE1A, DCLRE1B, DCLRE1C, DCP1A, DCP1B, DCP2, DCPH1, DCPS, DCST1, DCST2, DCTD, DCTN1, DCTN2, DCTN3, DCTN4, DCTN5, DCTN6, DCTPP1, DCUN1D1, DCUN1D2, DCUN1D3, DCUN1D4,
DCUN1D5, DCXR, DDA1, DDAH1, DDAH2, DDB1, DDB2, DDHD1, DDHD2, DDI2, DDIAS, DDIT3, DDIT4, DDN, DDOST, DDR1, DDRGK1, DDX1, DDX10, DDX11, DDX17, DDX18, DDX19A, DDX19B, DDX20,
DDX21, DDX23, DDX25, DDX27, DDX28, DDX31, DDX39A, DDX39B, DDX3X, DDX4, DDX41, DDX42, DDX43, DDX46, DDX47, DDX49, DDX5, DDX50, DDX51, DDX52, DDX53, DDX54, DDX55, DDX59, DDX6,
DDX60, DDX60L, DEAF1, DECR1, DECR2, DEDD, DEDD2, DEF6, DEF8, DEFB115, DEFB124, DEGS2, DEK, DELE1, DELEC1, DEMA1, DENND10, DENND11, DENND1A, DENND1B, DENND1C, DENND2A, DENND2B, DENND2C, DENND2D,
DENND3, DENND4A, DENND4B, DENND4C, DENND5A, DENND5B, DENND6A, DENND6B, DENR, DEPDC1, DEPDC1B, DEPDC4, DEPDC5, DEPDC7, DEPP1, DEPTOR, DERA, DERL1, DERL2, DERPC, DES, DESI1, DESI2, DET1, DEXI,
DFFA, DFFB, DGAT1, DGAT2, DGCR2, DGCR6L, DGCR8, DGKA, DGKD, DGKE, DGKG, DGKH, DGKI, DGKK, DGKQ, DGKZ, DGLUCY, DGUOK, DHCR24, DHCR7, DHDDS, DHDH, DHFR, DHFR2, DHH,
DHODH, DHPS, DHRS1, DHRS11, DHRS12, DHRS13, DHRS2, DHRS3, DHRS4, DHRS4L2, DHRS7, DHRS7C, DHTKD1, DHX15, DHX16, DHX29, DHX30, DHX32, DHX33, DHX34, DHX35, DHX36, DHX37, DHX38, DHX40,
DHX57, DHX58, DHX8, DHX9, DIABLO, DIAPH1, DIAPH2, DIAPH3, DICER1, DIDO1, DIMT1, DIO1, DIO2, DIO3, DIP2A, DIP2B, DIP2C, DIPK1A, DIPK1B, DIPK1C, DIPK2A, DIPK2B, DIRAS1, DIRAS3, DIS3,
DIS3L, DIS3L2, DISC1, DISP2, DISP3, DIXDC1, DKC1, DKK1, DKK3, DKKL1, DLAT, DLD, DLEC1, DLEU1, DLEU7, DLG1, DLG2, DLG3, DLG4, DLGAP1, DLGAP2, DLGAP3, DLGAP4, DLGAP5, DLL1,
DLL3, DLL4, DLST, DLX1, DLX2, DLX3, DLX4, DLX5, DLX6, DMAC2L, DMAP1, DMBT1, DMBX1, DMC1, DMGDH, DMKN, DMPK, DMRT1, DMRT3, DMRTA1, DMRTA2, DMRTB1, DMRTC2, DMTF1, DMTN,
DMWD, DMXL1, DMXL2, DNA2, DNAAF1, DNAAF10, DNAAF11, DNAAF19, DNAAF2, DNAAF3, DNAAF4, DNAAF5, DNAAF8, DNAAF9, DNAH1, DNAH10, DNAH11, DNAH12, DNAH17, DNAH2, DNAH3, DNAH7, DNAH8, DNAH9, DNAI1,
DNAI2, DNAI3, DNAI4, DNAI7, DNAJA1, DNAJA2, DNAJA4, DNAJB1, DNAJB11, DNAJB12, DNAJB13, DNAJB14, DNAJB2, DNAJB4, DNAJB5, DNAJB6, DNAJB8, DNAJB9, DNAJC1, DNAJC10, DNAJC11, DNAJC13, DNAJC14, DNAJC16, DNAJC17,
DNAJC18, DNAJC19, DNAJC2, DNAJC21, DNAJC22, DNAJC24, DNAJC25, DNAJC25-GNG10, DNAJC27, DNAJC28, DNAJC3, DNAJC30, DNAJC4, DNAJC5, DNAJC5G, DNAJC6, DNAJC7, DNAJC8, DNAL1, DNAL4, DNALI1, DNASE1, DNASE1L1, DNASE1L2, DNASE2,
DND1, DNER, DNHD1, DNLZ, DNM1, DNM1L, DNM2, DNM3, DNMBP, DNMT1, DNMT3A, DNMT3B, DNMT3L, DNPEP, DNPH1, DNTTIP1, DNTTIP2, DOC2A, DOCK1, DOCK10, DOCK11, DOCK2, DOCK4, DOCK5, DOCK6,
DOCK7, DOCK8, DOCK9, DOHH, DOK1, DOK2, DOK3, DOK5, DOK6, DOK7, DOLK, DOLPP1, DONSON, DOP1A, DOP1B, DORIP1, DOT1L, DPCD, DPEP2, DPF1, DPF2, DPF3, DPH1, DPH2, DPH3,
DPH5, DPH6, DPH7, DPM1, DPM2, DPM3, DPP3, DPP6, DPP7, DPP8, DPP9, DPPA2, DPPA4, DPY19L1, DPY19L2, DPY19L3, DPY19L4, DPY30, DPYS, DPYSL2, DPYSL3, DPYSL4, DPYSL5, DR1, DRAM1,
DRAM2, DRAP1, DRAXIN, DRC1, DRC10, DRC11L, DRC12, DRC2, DRC3, DRC4, DRC5, DRC7, DRC8, DRC9, DRD1, DRG1, DRG2, DRGX, DRICH1, DROSHA, DSC2, DSC3, DSCAM, DSCAML1, DSCC1,
DSE, DSG2, DSN1, DSP, DST, DSTN, DSTYK, DTD1, DTD2, DTL, DTNA, DTNB, DTNBP1, DTWD1, DTWD2, DTX1, DTX2, DTX3, DTX3L, DTX4, DTYMK, DUOX1, DUOX2, DUOXA1, DUOXA2,
DUS1L, DUS3L, DUS4L, DUSP1, DUSP10, DUSP11, DUSP12, DUSP13B, DUSP14, DUSP15, DUSP16, DUSP18, DUSP19, DUSP2, DUSP22, DUSP23, DUSP28, DUSP3, DUSP4, DUSP5, DUSP6, DUSP7, DUSP9, DUT, DVL1,
DVL2, DVL3, DXO, DYDC1, DYM, DYNC1H1, DYNC1I1, DYNC1I2, DYNC1LI1, DYNC1LI2, DYNC2H1, DYNC2I1, DYNC2I2, DYNC2LI1, DYNLL1, DYNLL2, DYNLRB1, DYNLRB2, DYNLT1, DYNLT2, DYNLT2B, DYNLT3, DYNLT4, DYNLT5, DYRK1A,
DYRK1B, DYRK2, DYRK3, DYRK4, DYSF, DZANK1, DZIP1, DZIP1L, DZIP3, E2F1, E2F2, E2F3, E2F4, E2F5, E2F6, E2F7, E2F8, E4F1, EAF1, EAF2, EAPP, EARS2, EBAG9, EBF1, EBF2,
EBF3, EBF4, EBI3, EBNA1BP2, EBPL, ECD, ECE1, ECE2, ECEL1, ECH1, ECHDC1, ECHDC2, ECHDC3, ECHS1, ECI1, ECI2, ECM1, ECSIT, ECT2, ECT2L, EDA, EDARADD, EDC3, EDC4, EDDM13,
EDEM1, EDEM2, EDEM3, EDF1, EDIL3, EDN1, EDN2, EDNRA, EDRF1, EEA1, EED, EEF1A1, EEF1A2, EEF1AKMT1, EEF1AKMT2, EEF1AKMT3, EEF1AKMT4, EEF1AKMT4-ECE2, EEF1B2, EEF1D, EEF1E1, EEF1E1-BLOC1S5, EEF1G, EEF2, EEF2K,
EEF2KMT, EEFSEC, EEIG1, EEIG2, EEPD1, EFCAB10, EFCAB11, EFCAB12, EFCAB13, EFCAB14, EFCAB5, EFCAB6, EFCAB7, EFCC1, EFEMP1, EFEMP2, EFHB, EFHC1, EFHC2, EFHD1, EFHD2, EFL1, EFNA1, EFNA2, EFNA3,
EFNA4, EFNA5, EFNB1, EFNB2, EFNB3, EFR3A, EFR3B, EFS, EFTUD2, EGF, EGFL7, EGFL8, EGFLAM, EGFR, EGLN2, EGLN3, EGR1, EGR2, EGR3, EGR4, EHBP1L1, EHD1, EHD2, EHD3, EHD4,
EHHADH, EHMT1, EHMT2, EI24, EID1, EID2, EID2B, EID3, EIF1, EIF1AD, EIF1AX, EIF1B, EIF2A, EIF2AK1, EIF2AK2, EIF2AK3, EIF2AK4, EIF2B1, EIF2B2, EIF2B3, EIF2B4, EIF2B5, EIF2D, EIF2S1, EIF2S2,
EIF2S3, EIF2S3B, EIF3A, EIF3B, EIF3D, EIF3E, EIF3F, EIF3G, EIF3H, EIF3J, EIF3K, EIF3L, EIF3M, EIF4A1, EIF4A2, EIF4A3, EIF4B, EIF4E, EIF4E1B, EIF4E2, EIF4E3, EIF4EBP1, EIF4EBP2, EIF4EBP3, EIF4ENIF1,
EIF4G1, EIF4G2, EIF4G3, EIF4H, EIF5, EIF5A, EIF5A2, EIF5B, EIF6, EIPR1, ELAC1, ELAC2, ELAPOR1, ELAPOR2, ELAVL1, ELAVL2, ELAVL3, ELAVL4, ELF1, ELF2, ELF4, ELFN2, ELK1, ELK3, ELK4,
ELL, ELL2, ELL3, ELMO1, ELMO2, ELMO3, ELMOD1, ELMOD2, ELMOD3, ELN, ELOA, ELOB, ELOC, ELOF1, ELOVL1, ELOVL2, ELOVL3, ELOVL4, ELOVL5, ELOVL7, ELP1, ELP2, ELP3, ELP4, ELP5,
ELP6, EMC1, EMC10, EMC2, EMC3, EMC4, EMC6, EMC7, EMC8, EMC9, EMD, EME1, EME2, EMG1, EMID1, EMILIN1, EMILIN2, EMILIN3, EML1, EML2, EML3, EML4, EML5, EML6, EMP2,
EMP3, EMSY, EMX1, EMX2, EN1, EN2, ENAH, ENC1, ENDOD1, ENDOG, ENDOV, ENG, ENGASE, ENHO, ENKD1, ENKUR, ENO1, ENO2, ENO3, ENO4, ENOPH1, ENOSF1, ENOX1, ENOX2, ENPP1,
ENPP2, ENPP3, ENPP4, ENPP5, ENPP7, ENSA, ENTHD1, ENTPD2, ENTPD3, ENTPD4, ENTPD5, ENTPD6, ENTPD7, ENTPD8, ENTR1, ENTREP1, ENY2, EOGT, EOLA1, EOLA2, EP300, EP400, EP400P1, EPB41, EPB41L1,
EPB41L2, EPB41L3, EPB41L4A, EPB41L4B, EPB41L5, EPB42, EPC1, EPC2, EPCAM, EPDR1, EPG5, EPHA1, EPHA10, EPHA2, EPHA3, EPHA4, EPHA5, EPHA6, EPHA7, EPHA8, EPHB1, EPHB2, EPHB3, EPHB4, EPHX1,
EPHX2, EPHX3, EPM2A, EPM2AIP1, EPN1, EPN3, EPO, EPOP, EPOR, EPPK1, EPRS1, EPS15, EPS15L1, EPS8, EPS8L1, EPS8L2, EPS8L3, EPSTI1, EPX, ERAL1, ERAP1, ERBB2, ERBB3, ERBB4, ERBIN,
ERC1, ERC2, ERCC1, ERCC2, ERCC3, ERCC4, ERCC5, ERCC6, ERCC6L, ERCC6L2, ERCC8, EREG, ERF, ERFE, ERFL, ERG, ERG28, ERGIC1, ERGIC2, ERGIC3, ERH, ERI1, ERI2, ERI3, ERICH1,
ERICH3, ERICH6, ERICH6B, ERLEC1, ERLIN2, ERMAP, ERMARD, ERMP1, ERN1, ERO1A, ERO1B, ERP29, ERP44, ERRFI1, ERV3-1, ERVK3-1, ERVMER34-1, ESAM, ESCO1, ESCO2, ESD, ESF1, ESPL1, ESPN, ESPNL,
ESR2, ESRP1, ESRP2, ESRRA, ESRRB, ESRRG, ESS2, ESX1, ESYT1, ESYT2, ESYT3, ETAA1, ETF1, ETFA, ETFB, ETFBKMT, ETFDH, ETFRF1, ETHE1, ETNK1, ETNK2, ETNPPL, ETS1, ETS2, ETV1,
ETV2, ETV3, ETV4, ETV5, ETV6, ETV7, EVA1B, EVA1C, EVC, EVC2, EVI5L, EVL, EVPL, EVPLL, EVX1, EVX2, EWSR1, EXD1, EXD2, EXD3, EXO1, EXO5, EXOC1, EXOC2, EXOC3,
EXOC3L1, EXOC3L2, EXOC3L4, EXOC4, EXOC5, EXOC6B, EXOC7, EXOC8, EXOG, EXOSC1, EXOSC10, EXOSC2, EXOSC3, EXOSC4, EXOSC5, EXOSC6, EXOSC8, EXOSC9, EXPH5, EXT1, EXT2, EXTL1, EXTL2, EXTL3, EYA1,
EYA2, EYA3, EZH1, EZH2, EZR, F10, F11, F11R, F12, F2R, F2RL1, F2RL2, F2RL3, F3, F5, F7, F8, FA2H, FAABTP, FAAH, FAAH2, FAAP100, FAAP20, FAAP24, FABP2,
FABP5, FADD, FADS2, FADS3, FADS6, FAF1, FAF2, FAH, FAHD1, FAHD2A, FAIM, FAIM2, FAM107A, FAM107B, FAM110A, FAM110C, FAM110D, FAM111A, FAM114A1, FAM114A2, FAM117A, FAM117B, FAM120A, FAM120A2P, FAM120B,
FAM120C, FAM124A, FAM124B, FAM131A, FAM131B, FAM131C, FAM133A, FAM133B, FAM135B, FAM13A, FAM13B, FAM13C, FAM149A, FAM149B1, FAM151B, FAM156A, FAM161A, FAM161B, FAM162A, FAM162B, FAM163A, FAM163B, FAM167A, FAM167B, FAM168A,
FAM168B, FAM169A, FAM170A, FAM171A1, FAM171A2, FAM171B, FAM174A, FAM174B, FAM174C, FAM177A1, FAM178B, FAM180A, FAM180B, FAM181B, FAM182B, FAM184B, FAM185A, FAM187A, FAM193A, FAM193B, FAM199X, FAM204A, FAM20A, FAM20B, FAM20C,
FAM216A, FAM217B, FAM218A, FAM219A, FAM219B, FAM220A, FAM221A, FAM221B, FAM222A, FAM222B, FAM227A, FAM227B, FAM228A, FAM228B, FAM229B, FAM234A, FAM234B, FAM237A, FAM237B, FAM241A, FAM241B, FAM24B, FAM32A, FAM3A, FAM3B,
FAM3C, FAM3D, FAM43A, FAM43B, FAM47E, FAM50A, FAM50B, FAM53A, FAM53B, FAM53C, FAM76A, FAM76B, FAM78A, FAM78B, FAM81A, FAM86C1P, FAM89A, FAM89B, FAM8A1, FAM90A1, FAM91A1, FAM9A, FAM9C, FAN1, FANCA,
FANCB, FANCC, FANCD2, FANCD2OS, FANCE, FANCG, FANCI, FANCL, FANCM, FANK1, FAP, FAR1, FAR2, FARP1, FARP2, FARS2, FARSA, FARSB, FAS, FASLG, FASN, FASTK, FASTKD1, FASTKD2, FASTKD3,
FASTKD4, FASTKD5, FAT1, FAT4, FAU, FAXC, FAXDC2, FBF1, FBH1, FBL, FBLIM1, FBLL1, FBLN1, FBLN2, FBLN7, FBN1, FBN3, FBRS, FBRSL1, FBXL12, FBXL13, FBXL14, FBXL15, FBXL16, FBXL17,
FBXL18, FBXL19, FBXL2, FBXL20, FBXL22, FBXL3, FBXL4, FBXL5, FBXL6, FBXL7, FBXL8, FBXL9P, FBXO10, FBXO11, FBXO15, FBXO16, FBXO17, FBXO2, FBXO21, FBXO22, FBXO24, FBXO27, FBXO28, FBXO3, FBXO30,
FBXO31, FBXO32, FBXO33, FBXO34, FBXO36, FBXO38, FBXO39, FBXO4, FBXO41, FBXO42, FBXO43, FBXO44, FBXO45, FBXO46, FBXO47, FBXO48, FBXO5, FBXO6, FBXO7, FBXW11, FBXW2, FBXW4, FBXW5, FBXW7, FBXW8,
FBXW9, FCER1G, FCER2, FCF1, FCGR2A, FCGRT, FCHO1, FCHO2, FCHSD1, FCHSD2, FCMR, FCRL3, FCRL6, FCRLB, FCSK, FDFT1, FDPS, FDX1, FDX2, FDXACB1, FDXR, FECH, FEM1A, FEM1B, FEM1C,
FEN1, FER, FERMT1, FERMT2, FERMT3, FERRY3, FES, FETUB, FEV, FEZ1, FEZ2, FEZF1, FEZF2, FFAR1, FFAR3, FFAR4, FGD1, FGD2, FGD3, FGD4, FGD6, FGF1, FGF10, FGF11, FGF14,
FGF17, FGF18, FGF19, FGF2, FGF21, FGF22, FGF3, FGF4, FGF5, FGF6, FGF7, FGF8, FGF9, FGFR1, FGFR1OP2, FGFR2, FGFR3, FGFR4, FGFRL1, FGGY, FGL1, FGL2, FH, FHAD1, FHDC1,
FHIP1A, FHIP1B, FHIP2A, FHIP2B, FHIT, FHL1, FHL2, FHL3, FHOD1, FHOD3, FIBCD1, FIBIN, FIBP, FICD, FIG4, FIGLA, FIGN, FIGNL2, FILIP1L, FIMP1, FIP1L1, FIRRM, FIS1, FITM2, FIZ1,
FJX1, FKBP10, FKBP14, FKBP15, FKBP1A, FKBP1B, FKBP2, FKBP3, FKBP4, FKBP5, FKBP6, FKBP7, FKBP8, FKBP9, FKBPL, FKRP, FKTN, FLAD1, FLCN, FLI1, FLII, FLNA, FLNB, FLNC, FLOT1,
FLOT2, FLRT1, FLRT2, FLRT3, FLT1, FLT3, FLT3LG, FLT4, FLVCR1, FLVCR2, FLYWCH1, FLYWCH2, FMC1, FMN1, FMNL1, FMNL2, FMNL3, FMO4, FMO5, FMR1, FMR1NB, FN1, FN3K, FN3KRP, FNBP1,
FNBP1L, FNBP4, FNDC1, FNDC10, FNDC11, FNDC3A, FNDC3B, FNDC4, FNDC5, FNDC8, FNIP1, FNIP2, FNTB, FOCAD, FOLH1, FOLR1, FOLR3, FOS, FOSB, FOSL1, FOSL2, FOXA1, FOXA2, FOXA3, FOXB1,
FOXB2, FOXC1, FOXC2, FOXD1, FOXD2, FOXD3, FOXE1, FOXF1, FOXF2, FOXG1, FOXH1, FOXI1, FOXI2, FOXI3, FOXJ1, FOXJ2, FOXJ3, FOXK1, FOXK2, FOXL1, FOXL2, FOXL2NB, FOXL3, FOXM1, FOXN1,
FOXN2, FOXN3, FOXN4, FOXO1, FOXO3, FOXO4, FOXO6, FOXP1, FOXP2, FOXP3, FOXP4, FOXQ1, FOXRED1, FOXRED2, FOXS1, FPGS, FPGT, FRA10AC1, FRAS1, FRAT1, FRAT2, FREM1, FREM2, FREM3, FREY1,
FRG1, FRMD1, FRMD3, FRMD4A, FRMD4B, FRMD5, FRMD8, FRMPD1, FRMPD4, FRRS1, FRRS1L, FRS2, FRS3, FRY, FRYL, FRZB, FSAF1, FSBP, FSCN1, FSCN2, FSCN3, FSD1, FSD1L, FSIP1, FSIP2,
FST, FSTL1, FSTL3, FSTL4, FSTL5, FTCD, FTCDNL1, FTH1, FTL, FTMT, FTO, FTSJ1, FTSJ3, FUBP1, FUBP3, FUCA1, FUCA2, FUNDC1, FUNDC2, FUOM, FUS, FUT1, FUT2, FUT4, FUT6,
FUT7, FUT9, FUZ, FXN, FXR1, FXR2, FXYD1, FXYD2, FXYD3, FXYD5, FXYD6, FXYD7, FYB2, FYCO1, FYN, FYRD1, FYTTD1, FZD1, FZD10, FZD2, FZD3, FZD4, FZD5, FZD7, FZD8,
FZD9, FZR1, G0S2, G2E3, G3BP1, G3BP2, G6PC3, G6PD, GAA, GAB1, GAB2, GAB4, GABARAP, GABARAPL1, GABARAPL2, GABBR1, GABBR2, GABPA, GABPB1, GABPB2, GABRA3, GABRA4, GABRA5, GABRA6, GABRB1,
GABRB2, GABRB3, GABRD, GABRE, GABRG3, GABRQ, GAD1, GADD45A, GADD45B, GADD45G, GADD45GIP1, GADL1, GAK, GAL, GAL3ST1, GAL3ST2, GAL3ST4, GALE, GALK2, GALM, GALNS, GALNT1, GALNT10, GALNT11, GALNT12,
GALNT13, GALNT14, GALNT17, GALNT18, GALNT3, GALNT4, GALNT6, GALNT7, GALNT8, GALNT9, GALP, GALR1, GALR2, GALR3, GALT, GAMT, GAN, GANAB, GANC, GAP43, GAPDH, GAPDHS, GAPT, GAPVD1, GAR1,
GAREM1, GAREM2, GARIN5A, GARNL3, GARRE1, GARS1, GART, GAS1, GAS2, GAS2L1, GAS2L2, GAS2L3, GAS7, GATA2, GATA3, GATA4, GATA5, GATA6, GATAD1, GATAD2A, GATAD2B, GATB, GATC, GATD1, GATM,
GBA1, GBA2, GBE1, GBF1, GBGT1, GBP1, GBP3, GBP5, GBP6, GBX1, GBX2, GCA, GCAT, GCC1, GCC2, GCDH, GCFC2, GCG, GCGR, GCH1, GCHFR, GCKR, GCLC, GCLM, GCM2,
GCN1, GCNA, GCNT2, GCNT3, GCNT7, GCSH, GDAP1, GDAP1L1, GDAP2, GDE1, GDF1, GDF10, GDF11, GDF15, GDF2, GDF3, GDF5, GDF5-AS1, GDF6, GDF7, GDF9, GDI1, GDI2, GDNF, GDPD1,
GDPD2, GDPD4, GDPD5, GDPGP1, GEM, GEMIN2, GEMIN5, GEMIN6, GEMIN7, GEMIN8, GEN1, GET1, GET3, GET4, GFAP, GFER, GFI1, GFI1B, GFM1, GFM2, GFOD1, GFOD2, GFPT1, GFPT2, GFRA1,
GFRA3, GFRA4, GFUS, GFY, GGA1, GGA3, GGCT, GGCX, GGH, GGN, GGNBP2, GGPS1, GGT1, GGT5, GGT7, GGTLC2, GH1, GHDC, GHITM, GHR, GHRHR, GHRL, GHSR, GID4, GID8,
GIGYF1, GIGYF2, GIMAP1, GIMAP1-GIMAP5, GIMAP2, GIMAP5, GIMAP7, GIMAP8, GIN1, GINM1, GINS1, GINS3, GINS4, GIPC1, GIPC2, GIPC3, GIPR, GIT1, GIT2, GJA3, GJB2, GJB3, GJB4, GJB6, GJC1,
GJC2, GJD2, GJD3, GK, GK2, GK3, GK5, GLA, GLB1, GLB1L, GLB1L2, GLCCI1, GLCE, GLDC, GLDN, GLE1, GLG1, GLI1, GLI2, GLI3, GLI4, GLIPR1L1, GLIPR1L2, GLIPR2, GLIS1,
GLIS2, GLIS3, GLMN, GLMP, GLO1, GLOD4, GLP1R, GLP2R, GLRA1, GLRA3, GLRB, GLRX, GLRX2, GLRX3, GLRX5, GLS, GLS2, GLT1D1, GLT8D1, GLT8D2, GLTP, GLTPD2, GLUD1, GLUD2, GLUL,
GLYATL1, GLYATL2, GLYCTK, GLYR1, GM2A, GMCL1, GMDS, GMEB1, GMEB2, GMFB, GMFG, GMIP, GML, GMNN, GMPPA, GMPPB, GMPR, GMPR2, GMPS, GNA11, GNA12, GNA13, GNA14, GNA15, GNAI1,
GNAI2, GNAI3, GNAL, GNAO1, GNAQ, GNAS, GNAT1, GNAT2, GNAT3, GNAZ, GNB1, GNB1L, GNB2, GNB3, GNB4, GNB5, GNE, GNG10, GNG11, GNG12, GNG13, GNG2, GNG3, GNG4, GNG5,
GNG7, GNG8, GNGT2, GNL2, GNL3, GNL3L, GNMT, GNPAT, GNPDA1, GNPDA2, GNPNAT1, GNPTAB, GNPTG, GNRH2, GNRHR, GNS, GOLGA2, GOLGA3, GOLGA4, GOLGA5, GOLGA7, GOLGA7B, GOLGA8A, GOLGB1, GOLIM4,
GOLM1, GOLM2, GOLPH3, GOLPH3L, GOLT1A, GOLT1B, GON4L, GON7, GOPC, GORAB, GORASP2, GOSR1, GOSR2, GOT1, GOT2, GP1BA, GP1BB, GP6, GP9, GPA33, GPAA1, GPALPP1, GPAM, GPANK1, GPAT3,
GPAT4, GPATCH1, GPATCH11, GPATCH2, GPATCH2L, GPATCH3, GPATCH4, GPATCH8, GPBP1, GPBP1L1, GPC1, GPC2, GPC3, GPC4, GPC5, GPC6, GPCPD1, GPD1, GPER1, GPHA2, GPHN, GPHRA, GPI, GPIHBP1, GPKOW,
GPLD1, GPM6A, GPM6B, GPN1, GPN2, GPN3, GPR101, GPR108, GPR12, GPR132, GPR135, GPR137, GPR137B, GPR137C, GPR139, GPR141, GPR143, GPR146, GPR148, GPR150, GPR152, GPR153, GPR155, GPR156, GPR157,
GPR158, GPR160, GPR162, GPR17, GPR174, GPR176, GPR180, GPR19, GPR21, GPR25, GPR26, GPR27, GPR3, GPR35, GPR37, GPR37L1, GPR39, GPR4, GPR45, GPR50, GPR6, GPR61, GPR62, GPR63, GPR68,
GPR75, GPR78, GPR83, GPR84, GPR85, GPRC5A, GPRC5B, GPRC5C, GPRIN1, GPRIN2, GPRIN3, GPS1, GPS2, GPSM1, GPSM3, GPT, GPT2, GPX1, GPX3, GPX4, GPX7, GPX8, GRAMD1B, GRAMD1C, GRAMD2A,
GRAMD2B, GRAMD4, GRAP2, GRB10, GRB14, GRB2, GRB7, GREB1, GREB1L, GREM2, GREP1, GRHL1, GRHL2, GRHPR, GRIA4, GRID1, GRID2, GRID2IP, GRIFIN, GRIK3, GRIK4, GRIK5, GRIN1, GRIN2A, GRIN2C,
GRIN2D, GRIN3A, GRIN3B, GRINA, GRIP1, GRIP2, GRIPAP1, GRK1, GRK2, GRK3, GRK4, GRK5, GRK6, GRK7, GRM2, GRM3, GRM4, GRM6, GRM8, GRN, GRP, GRPEL1, GRPEL2, GRSF1, GRTP1,
GRWD1, GRXCR2, GSAP, GSC, GSC2, GSDMA, GSDMB, GSDMC, GSDME, GSE1, GSG1L, GSG1L2, GSK3A, GSK3B, GSKIP, GSN, GSPT1, GSPT2, GSR, GSS, GSTA4, GSTCD, GSTM2, GSTM4, GSTM5,
GSTO2, GSTP1, GSTZ1, GSX1, GTF2A1, GTF2A1L, GTF2A2, GTF2B, GTF2E1, GTF2E2, GTF2F1, GTF2F2, GTF2H1, GTF2H2C, GTF2H3, GTF2H4, GTF2H5, GTF2I, GTF2IRD1, GTF2IRD2B, GTF3A, GTF3C1, GTF3C2, GTF3C3, GTF3C4,
GTF3C5, GTF3C6, GTPBP1, GTPBP10, GTPBP2, GTPBP3, GTPBP4, GTPBP8, GTSE1, GTSF1, GUCA2A, GUCA2B, GUCD1, GUCY1A2, GUCY1B1, GUCY2D, GUF1, GUK1, GULP1, GUSB, GVQW1, GVQW3, GXYLT1, GXYLT2, GYG1,
GYG2, GYPC, GYS1, GZF1, GZMA, GZMM, H1-0, H1-1, H1-10, H1-2, H1-3, H1-4, H1-5, H1-6, H1-7, H1-8, H2AC11, H2AC12, H2AC18, H2AC20, H2AC21, H2AC25, H2AC4, H2AC6, H2AC7,
H2AJ, H2AX, H2AZ1, H2AZ2, H2BC11, H2BC12, H2BC13, H2BC15, H2BC17, H2BC21, H2BC26, H2BC3, H2BC4, H2BC5, H2BC9, H3-3A, H3-4, H3-5, H3C1, H4C1, H6PD, HAAO, HABP4, HACD1, HACD2,
HACD3, HACD4, HACE1, HACL1, HACL2, HADH, HADHA, HAGH, HAGHL, HAL, HAMP, HAND1, HAND2, HAO2, HAP1, HAPLN1, HAPLN3, HAPLN4, HAPSTR1, HARBI1, HARS1, HARS2, HAS1, HAS2, HAS3,
HASPIN, HAT1, HAUS1, HAUS2, HAUS3, HAUS4, HAUS5, HAUS6, HAUS7, HAUS8, HAVCR2, HAX1, HBEGF, HBP1, HBQ1, HBS1L, HCCS, HCFC1, HCFC1R1, HCFC2, HCK, HCLS1, HCN1, HCN2, HCN4,
HCRTR1, HCST, HDAC1, HDAC10, HDAC11, HDAC2, HDAC3, HDAC4, HDAC5, HDAC6, HDAC7, HDAC8, HDAC9, HDDC2, HDDC3, HDGF, HDGFL1, HDGFL2, HDGFL3, HDHD2, HDHD3, HDHD5, HDIP1, HDLBP, HEATR1,
HEATR3, HEATR5A, HEATR5B, HEATR6, HEBP1, HEBP2, HECA, HECTD1, HECTD3, HECTD4, HECW1, HECW2, HEG1, HELB, HELLS, HELQ, HELT, HELZ, HELZ2, HEMK1, HEMK2, HENMT1, HEPACAM, HERC1, HERC2,
HERC3, HERC4, HERC5, HERC6, HERPUD1, HERPUD2, HES1, HES2, HES3, HES4, HES6, HES7, HESX1, HEXA, HEXB, HEXD, HEXIM1, HEXIM2, HEY1, HEY2, HEYL, HFE, HFM1, HGD, HGFAC,
HGH1, HGS, HGSNAT, HHAT, HHATL, HHEX, HHIP, HHIPL1, HHIPL2, HIBADH, HIBCH, HIC1, HID1, HIF1A, HIF1AN, HIF3A, HIGD1A, HIGD1C, HIGD2A, HIGD2B, HIKESHI, HILPDA, HINFP, HINT1, HINT2,
HINT3, HIP1, HIPK1, HIPK2, HIPK3, HIPK4, HIRA, HIRIP3, HIVEP3, HJURP, HJV, HK2, HK3, HKDC1, HLA-B, HLA-C, HLA-DMA, HLA-DPB1, HLA-F, HLA-G, HLCS, HLF, HLTF, HLX, HM13,
HMBOX1, HMBS, HMCES, HMCN1, HMCN2, HMG20A, HMG20B, HMGA1, HMGA2, HMGB1, HMGB2, HMGB3, HMGCL, HMGCLL1, HMGCS1, HMGN1, HMGN2, HMGN3, HMGN4, HMGN5, HMGXB3, HMGXB4, HMHB1, HMMR, HMOX1,
HMOX2, HMSD, HMX1, HMX2, HMX3, HNF1A, HNF4A, HNF4G, HNMT, HNRNPA0, HNRNPA1, HNRNPA2B1, HNRNPA3, HNRNPAB, HNRNPC, HNRNPD, HNRNPDL, HNRNPF, HNRNPH1, HNRNPH2, HNRNPH3, HNRNPK, HNRNPL, HNRNPLL, HNRNPM,
HNRNPR, HNRNPU, HNRNPUL1, HNRNPUL2, HNRNPUL2-BSCL2, HOATZ, HOGA1, HOMER1, HOMER2, HOMER3, HOMEZ, HOOK1, HOOK2, HOOK3, HOPX, HORMAD1, HORMAD2, HOXA1, HOXA10, HOXA11, HOXA13, HOXA2, HOXA3, HOXA4, HOXA5,
HOXA6, HOXA7, HOXA9, HOXB1, HOXB2, HOXB3, HOXB4, HOXB5, HOXB6, HOXB7, HOXB8, HOXB9, HOXC10, HOXC12, HOXC13, HOXC5, HOXC6, HOXC8, HOXC9, HOXD1, HOXD10, HOXD12, HOXD13, HOXD3, HOXD4,
HOXD8, HOXD9, HP1BP3, HPCA, HPCAL1, HPCAL4, HPD, HPDL, HPF1, HPGD, HPN, HPRT1, HPS1, HPS3, HPS4, HPS5, HPS6, HPSE, HPSE2, HR, HRAS, HRC, HRCT1, HRH1, HRH2,
HRH3, HRK, HROB, HS1BP3, HS2ST1, HS3ST2, HS3ST3A1, HS3ST3B1, HS3ST4, HS3ST5, HS6ST1, HS6ST3, HSBP1, HSBP1L1, HSCB, HSD11B1L, HSD11B2, HSD17B1, HSD17B10, HSD17B11, HSD17B12, HSD17B14, HSD17B4, HSD17B6, HSD17B7,
HSD17B8, HSD3B7, HSDL1, HSDL2, HSF1, HSF2, HSF2BP, HSF4, HSF5, HSH2D, HSP90AA1, HSP90AB1, HSP90B1, HSP90B2P, HSPA12B, HSPA13, HSPA14, HSPA1A, HSPA1B, HSPA1L, HSPA4, HSPA4L, HSPA5, HSPA6, HSPA8,
HSPA9, HSPB1, HSPB2, HSPB2-C11orf52, HSPB6, HSPB8, HSPB9, HSPBAP1, HSPBP1, HSPD1, HSPE1, HSPE1-MOB4, HSPG2, HSPH1, HTATIP2, HTATSF1, HTD2, HTR1A, HTR1B, HTR1D, HTR1E, HTR2A, HTR5A, HTR6, HTR7,
HTRA1, HTRA2, HTRA4, HTT, HUNK, HUS1, HUS1B, HUWE1, HYAL2, HYAL3, HYAL4, HYCC1, HYCC2, HYDIN, HYI, HYKK, HYLS1, HYOU1, HYPK, IAH1, IARS1, IARS2, IBA57, IBTK, ICA1,
ICA1L, ICAM1, ICAM2, ICAM4, ICAM5, ICE1, ICE2, ICMT, ICOS, ID1, ID2, ID3, ID4, IDE, IDH1, IDH2, IDH3A, IDH3B, IDH3G, IDI1, IDNK, IDUA, IER2, IER3, IER3IP1,
IER5, IER5L, IFFO1, IFFO2, IFI16, IFI27L2, IFI30, IFI35, IFI6, IFIH1, IFIT1, IFIT5, IFITM10, IFITM2, IFITM3, IFITM5, IFNAR1, IFNAR2, IFNB1, IFNGR1, IFNGR2, IFNLR1, IFRD1, IFRD2, IFT122,
IFT140, IFT172, IFT20, IFT22, IFT25, IFT27, IFT38, IFT46, IFT52, IFT54, IFT56, IFT57, IFT70A, IFT70B, IFT74, IFT80, IFT81, IFT88, IFTAP, IGBP1, IGDCC3, IGDCC4, IGF1R, IGF2, IGF2BP1,
IGF2BP2, IGF2BP3, IGF2R, IGFALS, IGFBP1, IGFBP2, IGFBP3, IGFBP4, IGFBP5, IGFBP6, IGFBP7, IGFBPL1, IGFL4, IGFLR1, IGFN1, IGHMBP2, IGHV1OR15-9, IGHV1OR21-1, IGKC, IGLC1, IGLC7, IGLJ3, IGLJ6, IGLJ7, IGLL1,
IGLL5, IGLV1-36, IGLV1-47, IGLV11-55, IGLV3-10, IGLV3-16, IGLV3-19, IGLV3-22, IGLV4-60, IGLV4-69, IGLV6-57, IGLV9-49, IGSF11, IGSF21, IGSF22, IGSF23, IGSF3, IGSF8, IGSF9, IGSF9B, IHH, IK, IKBIP, IKBKB, IKBKE,
IKBKG, IKZF1, IKZF2, IKZF3, IKZF4, IKZF5, IL10RA, IL10RB, IL11, IL12A, IL12B, IL12RB1, IL12RB2, IL13, IL13RA1, IL15, IL15RA, IL17B, IL17C, IL17D, IL17RA, IL17RB, IL17RC, IL17RD, IL17REL,
IL18BP, IL18R1, IL1B, IL1R1, IL1R2, IL1RAP, IL1RAPL2, IL20, IL20RB, IL21R, IL22RA1, IL23A, IL27RA, IL2RB, IL3, IL32, IL36R, IL40, IL4I1, IL4R, IL5, IL5RA, IL6, IL6R, IL6ST,
IL7R, ILDR1, ILDR2, ILF2, ILF3, ILK, ILKAP, ILRUN, IMMP1L, IMMP2L, IMMT, IMP3, IMP4, IMPA1, IMPA2, IMPACT, IMPDH1, IMPDH2, IMPG1, INA, INAFM1, INAFM2, INAVA, INCA1, INCENP,
INF2, ING1, ING2, ING3, ING4, ING5, INHA, INHBA, INHBB, INIP, INKA1, INKA2, INMT, INMT-MINDY4, INO80, INO80B, INO80B-WBP1, INO80C, INO80D, INO80E, INPP4A, INPP5A, INPP5B, INPP5D, INPP5E,
INPP5F, INPP5J, INPP5K, INPPL1, INS, INS-IGF2, INSC, INSIG1, INSIG2, INSL3, INSL6, INSM1, INSM2, INSR, INSRR, INSYN1, INSYN2A, INTS1, INTS10, INTS11, INTS12, INTS13, INTS14, INTS15, INTS2,
INTS4, INTS5, INTS6, INTS6L, INTS7, INTS8, INTS9, INTU, INVS, IP6K1, IP6K2, IP6K3, IPMK, IPO11, IPO13, IPO4, IPO5, IPO7, IPO8, IPO9, IPPK, IQANK1, IQCB1, IQCC, IQCE
